# kinase

Organism: Homo sapiens
Source: Harmonizome dataset GeneRIF Biological Term Annotations
Set type: biological term
Association: gene-biological term associations from literature-supported statements describing functions of genes
Measurement: association by literature curation

Genes (2471):
ABCA1, ABCA3, ABCB1, ABCC1, ABCC10, ABCC2, ABCG2, ABI1, ABL1, ABL2, ACACA, ACACB, ACE, ACE2, ACKR1, ACP3, ACTB, ACTN1, ACVR1, ACVR1C, ACVR2B, ACVRL1, ADAM10, ADAM12, ADAM15,
ADAM17, ADAM28, ADAMTS4, ADAMTS5, ADAP1, ADAR, ADCY5, ADCY6, ADCYAP1, ADD1, ADGRE5, ADIPOQ, ADIPOR1, ADK, ADM2, ADORA1, ADORA2A, ADORA3, ADRA1A, ADRA2A, ADRB1, ADRB2, AFDN, AGAP2, AGER,
AGK, AGO2, AGT, AGTR1, AGTR2, AHCYL1, AHNAK, AHR, AICDA, AIMP2, AIRE, AIRIM, AK1, AK2, AK4, AK5, AKAP1, AKAP10, AKAP11, AKAP12, AKAP13, AKAP5, AKAP7, AKAP8, AKAP9,
AKR1B10, AKT1, AKT1S1, AKT2, AKT3, AKTIP, ALB, ALCAM, ALK, ALOX12, ALOX15, ALOX5, ALOX5AP, ALPK1, ALPL, ALS2, AMBP, AMPH, ANGPT1, ANGPT2, ANGPT4, ANGPTL3, ANLN, ANO1, ANO5,
ANP32A, ANPEP, ANXA1, ANXA2, ANXA5, ANXA7, APAF1, APBA1, APC, API5, APLF, APLN, APLNR, APOA1, APOBEC3G, APOE, APP, APPL1, APRT, APTX, AQP1, AQP2, AQP3, AQP4, AQP9,
AR, ARAF, ARAP3, AREG, ARF6, ARFGAP1, ARFGEF2, ARFIP1, ARFIP2, ARHGAP15, ARHGAP21, ARHGAP31, ARHGEF1, ARHGEF11, ARHGEF12, ARHGEF2, ARHGEF25, ARHGEF7, ARHGEF9, ARPC1B, ARPC5, ARR3, ARRB1, ARRB2, ARTN,
ASAH1, ASAH2, ASB9, ASGR1, ATF1, ATF2, ATF3, ATF4, ATF5, ATF7, ATG13, ATG14, ATG5, ATM, ATN1, ATP12A, ATP1A1, ATP1A2, ATP1B1, ATP2A1, ATP2A2, ATP2B4, ATP5F1A, ATP5ME, ATP5PF,
ATR, ATRIP, ATXN1, AURKA, AURKAIP1, AURKB, AURKC, AVPR2, AXIN1, AXL, AZGP1, BAAT, BACE1, BACH2, BAD, BAG1, BAIAP2L1, BAK1, BANF1, BARD1, BAX, BBC3, BCAR1, BCCIP, BCL10,
BCL11A, BCL2, BCL2L1, BCL2L11, BCL2L14, BCR, BDKRB1, BDKRB2, BDNF, BGN, BHLHA15, BICD2, BID, BIK, BIN1, BIRC2, BIRC3, BIRC5, BLK, BLM, BLVRA, BMAL1, BMI1, BMP15, BMP2,
BMP4, BMP7, BMPR1A, BMPR1B, BMPR2, BMX, BORA, BPIFB1, BRAF, BRAP, BRCA1, BRCA2, BRD2, BRD3, BRD4, BRF1, BRS3, BRSK1, BRSK2, BSG, BTC, BTG2, BTK, BTRC, BUB1,
BUB1B, BUB3, C1QBP, C1QTNF3, C3, C5, CA1, CACNA1A, CACNA1C, CACNA1D, CACNA1E, CACNA1H, CACNA1I, CADM1, CADM3, CALCA, CALD1, CALM1, CAMK1, CAMK1G, CAMK2A, CAMK2B, CAMK2D, CAMK2G, CAMK2N2,
CAMK4, CAMKK1, CAMKK2, CAMP, CAP1, CAPN1, CAPN2, CARD10, CARD11, CARD8, CARD9, CARS1, CASK, CASP1, CASP2, CASP3, CASP4, CASP8, CASP9, CASR, CAT, CAV1, CAV3, CBL, CBLB,
CBLC, CBX4, CBX5, CC2D1A, CCAR2, CCDC6, CCDC88C, CCKBR, CCL11, CCL19, CCL2, CCL21, CCL23, CCL3, CCL4, CCL5, CCM2, CCN2, CCNA1, CCNA2, CCNB1, CCNC, CCND1, CCND2, CCND3,
CCNE1, CCNG2, CCNH, CCNK, CCNL1, CCNL2, CCNT1, CCNT2, CCNY, CCR2, CCR5, CCT2, CD14, CD163, CD177, CD180, CD200R1, CD209, CD24, CD244, CD247, CD274, CD28, CD33, CD34,
CD36, CD38, CD4, CD40, CD40LG, CD44, CD46, CD48, CD5, CD6, CD69, CD7, CD74, CD80, CD81, CD82, CD86, CD8A, CD9, CD99, CDC14A, CDC14B, CDC25A, CDC25B, CDC25C,
CDC34, CDC37, CDC42, CDC42BPA, CDC42BPB, CDC45, CDC5L, CDC6, CDC7, CDCA2, CDCA5, CDCA7L, CDCA8, CDCP1, CDH1, CDH2, CDH5, CDK1, CDK10, CDK11A, CDK11B, CDK14, CDK16, CDK18, CDK2,
CDK20, CDK2AP1, CDK4, CDK5, CDK5R1, CDK5RAP3, CDK6, CDK7, CDK8, CDK9, CDKL5, CDKN1A, CDKN1B, CDKN1C, CDKN2A, CDKN2B, CDKN2C, CDKN3, CDT1, CDX2, CEACAM1, CEBPA, CEBPB, CEBPD, CENPQ,
CENPU, CEP170, CEP20, CERK, CERKL, CERS5, CERT1, CFL1, CFLAR, CFTR, CHAF1A, CHAT, CHEK1, CHEK2, CHEK2P2, CHFR, CHGA, CHI3L1, CHKA, CHKB, CHL1, CHMP2B, CHMP3, CHN2, CHRM1,
CHRM2, CHRM3, CHRM4, CHRNA3, CHRNA4, CHRNA7, CHRNB2, CHRNB4, CHUK, CIB1, CIITA, CILK1, CIP2A, CIRBP, CIT, CKAP5, CKB, CKBE, CKM, CKMT1A, CKMT1B, CKMT2, CKS1B, CLCN3, CLDN18,
CLDN2, CLDN4, CLDN7, CLEC1B, CLEC7A, CLECL1, CLIC4, CLIP1, CLK1, CLK2, CLN3, CLP1, CLSPN, CMA1, CMPK1, CMPK2, CMYA5, CNDP2, CNKSR1, CNKSR2, CNOT2, CNR1, CNTFR, COASY, COL18A1,
COL1A1, COL1A2, COL4A1, COMT, COP1, COPS5, CR2, CRABP2, CRBN, CREB1, CREBBP, CREM, CRH, CRHR1, CRHR2, CRIPTO, CRK, CRKL, CRMP1, CRP, CRTC1, CRY1, CSF1, CSF1R, CSF2,
CSF2RA, CSF2RB, CSF3, CSF3R, CSK, CSNK1A1, CSNK1D, CSNK1E, CSNK1G1, CSNK2A1, CSNK2A2, CSNK2B, CSTA, CTBP1, CTBP2, CTDP1, CTF1, CTNNB1, CTNND1, CTPS1, CTSB, CTSK, CTTN, CUEDC2, CUL4A,
CUX1, CX3CL1, CXCL1, CXCL10, CXCL11, CXCL12, CXCL8, CXCL9, CXCR1, CXCR3, CXCR4, CYBA, CYBB, CYLD, CYP11A1, CYP11B2, CYP17A1, CYP19A1, CYP1A1, CYP24A1, CYP2E1, CYP7A1, CYSLTR1, CYTH2, DAG1,
DAPK1, DAPK3, DAXX, DBF4, DBF4B, DBH, DBNL, DCAF1, DCK, DCLK1, DCLRE1C, DCN, DCP1A, DCTN1, DCTN6, DCX, DDB1, DDIT4, DDOST, DDR1, DDR2, DDX3X, DDX53, DEF6, DEFA1,
DEFB1, DEFB103B, DEFB4A, DEK, DGCR8, DGKA, DGKB, DGKD, DGKE, DGKG, DGKH, DGKK, DGKQ, DGKZ, DGUOK, DHX58, DHX9, DIAPH1, DIO2, DIRAS3, DLAT, DLC1, DLG1, DLG4, DLGAP5,
DLX2, DLX3, DMAP1, DMD, DMP1, DMPK, DNAJA3, DNAJB1, DNAJB6, DNM1L, DNMT1, DOCK1, DOCK2, DOCK4, DOK1, DOK2, DOK3, DOK7, DOLK, DPYSL2, DRAM1, DRD1, DRD2, DRD3, DRD4,
DRD5, DROSHA, DUOX1, DUOX2, DUS2, DUSP1, DUSP10, DUSP14, DUSP16, DUSP26, DUSP3, DUSP4, DUSP5, DUSP6, DUT, DVL2, DVL3, DYNLL1, DYNLRB1, DYRK1A, DYRK1B, DYRK2, DYRK3, DYRK4, E2F1,
E2F6, ECSCR, EDN1, EDN3, EDNRA, EDNRB, EEF2, EEF2K, EFNA3, EFNB1, EFNB2, EGF, EGFL7, EGFR, EGLN3, EGR1, EHF, EIF2A, EIF2AK1, EIF2AK2, EIF2AK3, EIF2AK4, EIF2B1, EIF2S1, EIF3F,
EIF3H, EIF3J, EIF4B, EIF4E, EIF4E2, EIF4EBP1, EIF4ENIF1, EIF4G1, EIF4G2, ELANE, ELAVL1, ELK1, ELMO1, ELP1, EMD, EML4, ENG, ENHO, ENTPD5, EP300, EPAS1, EPB41, EPHA1, EPHA2, EPHA3,
EPHA4, EPHA8, EPHB1, EPHB2, EPHB3, EPHB4, EPHB6, EPM2A, EPO, EPOR, EPS15, EPS8, ERBB2, ERBB3, ERBB4, ERBIN, ERC1, EREG, ERG, ERN1, ERRFI1, ESPL1, ESR1, ESR2, ESRRA,
ESRRG, ETS1, ETS2, ETV1, ETV4, ETV6, EXO1, EXOC4, EXTL2, EZH2, EZR, F11R, F2, F2R, F2RL1, F2RL2, F3, F5, F7, FABP3, FADD, FAF1, FAM110C, FAM20A, FAM20C,
FANCC, FANCD2, FANCI, FANCM, FAS, FASLG, FASN, FBXW7, FCER1G, FCGR2B, FCGR3A, FCMR, FCRL3, FEN1, FER, FERMT1, FERMT3, FES, FFAR4, FGD1, FGF14, FGF2, FGF21, FGF7, FGFR1,
FGFR2, FGFR3, FGFR4, FHL2, FHOD1, FIP1L1, FKBP1B, FLG, FLNA, FLOT1, FLOT2, FLT1, FLT3, FLT4, FN1, FNDC5, FOS, FOSB, FOSL1, FOXK2, FOXM1, FOXN3, FOXO1, FOXO3, FOXO4,
FOXP3, FOXQ1, FPR1, FPR2, FRAT2, FRK, FRMD6, FRS2, FRS3, FSTL3, FURIN, FUS, FUT3, FXYD1, FYN, FZR1, G6PD, GAB1, GAB2, GABARAP, GABARAPL2, GABBR1, GABRG2, GADD45A, GADD45G,
GADD45GIP1, GAK, GAL, GALK2, GAPDH, GAREM1, GAS6, GAST, GATA1, GATA3, GC, GCG, GCGR, GCLC, GCLM, GCM1, GCNT1, GDF15, GDF2, GDF9, GDI2, GDNF, GH1, GHR, GHRL,
GIP, GIPC1, GJA1, GK, GLI1, GLI3, GLRA1, GLRA2, GLRA3, GLRB, GLRX, GLS, GLYCTK, GM2A, GMNN, GNA11, GNA12, GNA13, GNA14, GNAI1, GNAI2, GNAO1, GNAQ, GNAS, GNE,
GNL3, GNRHR, GOPC, GORAB, GP1BA, GP6, GPBAR1, GPER1, GPHN, GPI, GPLD1, GPNMB, GPR4, GPR55, GPR65, GPR68, GPRASP1, GPSM2, GPSM3, GRAP2, GRB10, GRB2, GRB7, GREM1, GRIA1,
GRIN1, GRIN2A, GRIN2B, GRK1, GRK2, GRK3, GRK4, GRK5, GRK6, GRM1, GRM2, GRPR, GSK3A, GSK3B, GSN, GSPT1, GSTK1, GSTP1, GTF2H4, GTF2I, GYS1, GZMB, H1-1, H1-2, H1-3,
H1-5, H19, H2AX, H3-4, H4C16, HABP2, HAMP, HAS1, HAS2, HASPIN, HAVCR1, HBEGF, HCAR3, HCK, HCLS1, HCN4, HCRTR1, HDAC1, HDAC2, HDAC4, HDAC5, HDAC6, HDAC7, HELQ, HERC1,
HFE, HGF, HGS, HIC1, HIF1A, HIF1AN, HINFP, HINT1, HIPK1, HIPK2, HIPK4, HIRA, HIRIP3, HK2, HLA-A, HLA-G, HMGB1, HMGN1, HMMR, HMOX1, HNF1A, HNF4A, HNRNPA1, HNRNPA2B1, HNRNPD,
HNRNPF, HNRNPU, HOMER3, HOXA1, HP, HPSE, HRAS, HRH1, HRH2, HSD11B2, HSF1, HSF4, HSH2D, HSP90AA1, HSP90AB1, HSP90B1, HSPA1A, HSPA4, HSPA5, HSPA8, HSPA9, HSPB1, HSPB2, HSPB8, HTATIP2,
HTATSF1, HTR3A, HTR4, HTR7, HTRA2, HTT, HUS1, HYAL2, IBTK, ICAM1, ICAM2, ID1, ID2, ID3, IDO1, IFI44, IFIT2, IFITM2, IFITM3, IFN1@, IFNA1, IFNA2, IFNAR1, IFNB1, IFNG,
IGF1, IGF1R, IGF2, IGF2BP3, IGF2R, IGFBP2, IGFBP5, IKBKB, IKBKE, IKBKG, IL10, IL11, IL13, IL16, IL17A, IL17F, IL18, IL1A, IL1B, IL1R1, IL1RAP, IL2, IL20, IL21, IL22,
IL23A, IL24, IL2RG, IL3, IL31RA, IL4, IL4R, IL5, IL6, IL6R, IL6ST, IL7, IL9, ILF2, ILF3, ILK, INCA1, INCENP, ING4, INHBA, INPP5D, INS, INSM1, INSR, IP6K1,
IP6K2, IPMK, IQGAP1, IRAG1, IRAK1, IRAK2, IRAK4, IRF3, IRF5, IRF7, IRS1, IRS2, IRS4, ISG15, ITGA1, ITGA2, ITGA2B, ITGA3, ITGA4, ITGA5, ITGA6, ITGAM, ITGAV, ITGB1, ITGB1BP1,
ITGB2, ITGB3, ITGB4, ITGB5, ITK, ITLN1, ITPR1, IVL, JADE1, JAK1, JAK2, JAK3, JAKMIP2, JPT1, JUN, JUNB, KAT2B, KAT5, KBTBD7, KCNA3, KCNA5, KCNB1, KCND3, KCNE1, KCNH1,
KCNH2, KCNIP3, KCNJ2, KCNK3, KCNK9, KCNMA1, KCNMB1, KCNN4, KCNQ1, KCNQ1OT1, KCNQ2, KCNQ3, KCNQ4, KCNQ5, KDELR1, KDM1A, KDM4B, KDR, KHDRBS1, KIF11, KIF14, KIF20A, KIF2B, KIF5B, KIF5C,
KIR2DL1, KIR2DL3, KIR2DL4, KIR3DL1, KIRREL1, KISS1, KIT, KITLG, KL, KLF2, KLF4, KLF6, KLRK1, KMT2A, KNDC1, KNG1, KNTC1, KPNA2, KRAS, KRT17, KRT19, KRT20, KRT8, KSR1, KSR2,
KTN1, L1CAM, LAG3, LAMA5, LAMC2, LAMTOR3, LASP1, LAT, LATS1, LATS2, LBH, LBR, LCK, LCN2, LCOR, LCP2, LDB3, LDHB, LDLR, LEF1, LEP, LEPR, LGALS1, LGALS3, LGALS8,
LGALS9, LGR4, LHCGR, LIG4, LILRB1, LIMK1, LIMK2, LIMS1, LIN28A, LINC00474, LINGO1, LIPE, LLGL1, LMNA, LMNB1, LMTK1, LMTK2, LOC100422561, LOX, LPAR1, LPAR2, LPAR3, LPL, LRP1, LRP8,
LRRC4, LRRC7, LRRK1, LRRK2, LSP1, LTB4R, LTC4S, LTF, LY6K, LYN, MAD1L1, MAD2L1, MAD2L2, MAF1, MAFA, MAGI2, MAK, MALT1, MAOB, MAP1B, MAP2, MAP2K1, MAP2K2, MAP2K3, MAP2K4,
MAP2K6, MAP2K7, MAP3K1, MAP3K10, MAP3K11, MAP3K12, MAP3K14, MAP3K2, MAP3K20, MAP3K3, MAP3K4, MAP3K5, MAP3K6, MAP3K7, MAP3K8, MAP4K1, MAP4K2, MAP4K4, MAPK1, MAPK10, MAPK11, MAPK12, MAPK13, MAPK14, MAPK15,
MAPK3, MAPK4, MAPK6, MAPK7, MAPK8, MAPK8IP1, MAPK8IP2, MAPK8IP3, MAPK9, MAPKAP1, MAPKAPK2, MAPKAPK3, MAPKAPK5, MAPRE1, MAPT, MARCKS, MARK1, MARK2, MARK3, MARK4, MARVELD2, MATK, MAVS, MAX, MBD4,
MC2R, MCL1, MCM2, MCM4, MCM7, MCOLN1, MCTS1, MDC1, MDM2, MDM4, MECOM, MECP2, MED12, MED13, MED29, MEIS1, MELK, MEN1, MERTK, MET, MIA2, MIB2, MID1, MIF, MINK1,
MIR100, MIR107, MIR10A, MIR1228, MIR124-1, MIR125B1, MIR125B2, MIR128-2, MIR134, MIR135B, MIR137, MIR138-1, MIR141, MIR143, MIR145, MIR146B, MIR150, MIR155, MIR155HG, MIR15A, MIR17, MIR17HG, MIR181A2, MIR186, MIR191,
MIR195, MIR199A1, MIR199B, MIR200A, MIR200B, MIR200C, MIR205, MIR217, MIR218-1, MIR219A1, MIR23A, MIR26A1, MIR31, MIR320A, MIR338, MIR346, MIR34A, MIR375, MIR452, MIR487B, MIR520E, MIR637, MIR655, MIR7-1, MIR7-2,
MIR7-3, MIR92A1, MIR96, MIR99A, MIRLET7A1, MIRLET7G, MITF, MKNK1, MKNK2, MLKL, MLYCD, MME, MMP1, MMP13, MMP14, MMP2, MMP28, MMP3, MMP7, MMP9, MNAT1, MOB1A, MOB2, MOK, MOS,
MPL, MPLKIP, MPP3, MPRIP, MRE11, MRTFA, MSH2, MSH6, MSI1, MSLN, MSN, MSR1, MST1, MST1R, MSTN, MT2A, MTHFR, MTMR3, MTOR, MTSS1, MUC1, MUC15, MUC2, MUC4, MUC5AC,
MUC5B, MUSK, MVK, MVP, MYBL2, MYBPC1, MYBPH, MYC, MYCN, MYD88, MYH10, MYH13, MYH9, MYL2, MYL9, MYLK, MYLK2, MYLK3, MYO10, MYO3A, MYOC, MYOM1, MYOM2, N4BP2, NACA,
NADK, NADK2, NAGK, NAMPT, NANOG, NBN, NCDN, NCEH1, NCF1C, NCF4, NCK1, NCK2, NCOA3, NCOA6, NCOR1, NCOR2, NDC80, NDEL1, NDFIP1, NDFIP2, NDRG1, NDUFB10, NDUFS4, NEDD4, NEDD4L,
NEDD8, NEDD9, NEIL2, NEK1, NEK2, NEK3, NEK6, NEK7, NEK9, NELFCD, NEO1, NEWENTRY, NF1, NF2, NFAT5, NFATC1, NFATC2, NFATC4, NFE2L1, NFE2L2, NFKB1, NFKB2, NFKBIA, NGF, NGFR,
NHERF1, NHLRC1, NIN, NKX3-1, NKX3-2, NLK, NLRP12, NLRP3, NME1, NME2, NME7, NNMT, NOD1, NOD2, NODAL, NOL9, NONO, NOS1, NOS2, NOS3, NOTCH1, NOX1, NOX3, NOX4, NOX5,
NOXO1, NPAT, NPHP1, NPHS1, NPM1, NPPA, NPPB, NPPC, NPR1, NPR2, NR0B1, NR1H2, NR1H3, NR1H4, NR1I2, NR2C2, NR3C1, NR3C2, NR4A1, NR4A2, NR4A3, NR5A1, NRAS, NRG1, NRP1,
NRTN, NT5C1A, NTF3, NTRK1, NTRK2, NTRK3, NTS, NUAK1, NUAK2, NUDC, NUMA1, NUMB, NUP214, OBSCN, OCLN, ODC1, OGT, OLIG2, OPRD1, OPRK1, OPRM1, OPTN, ORAI1, ORC1, OSBP,
OSTF1, OXSR1, OXT, OXTR, P2RX1, P2RX7, P2RY1, P2RY12, P2RY14, P2RY2, PA2G4, PABPC1, PACS1, PACSIN1, PAG1, PAGE4, PAK1, PAK2, PAK3, PAK4, PAK5, PAK6, PANK2, PAPSS1, PAQR3,
PARD3, PARD6A, PARK7, PARP1, PARVA, PARVB, PASK, PAWR, PAX3, PAX5, PAX6, PBK, PCM1, PCMT1, PCNA, PCNT, PCSK9, PDCD1, PDCD10, PDCD4, PDCD6IP, PDE4A, PDE4B, PDE4D, PDE5A,
PDE6G, PDE8A, PDGFA, PDGFB, PDGFRA, PDGFRB, PDK1, PDK2, PDK4, PDLIM1, PDPK1, PDX1, PDXK, PDZK1, PEA15, PEAK1, PEBP1, PECAM1, PELI1, PELI2, PELI3, PER1, PER2, PF4, PF4V1,
PFKFB3, PFN1, PGAM1, PGF, PGK1, PGM1, PGR, PHB1, PHB2, PHKA2, PHLDA1, PHLPP2, PHOX2A, PI4K2A, PI4KA, PI4KB, PIAS3, PICK1, PIK3C2B, PIK3C3, PIK3CA, PIK3CB, PIK3CD, PIK3CG, PIK3R1,
PIK3R2, PIM1, PIM2, PIN1, PINK1, PINX1, PIP4K2A, PIP5K1C, PJA2, PKD1, PKD2, PKHD1, PKIB, PKLR, PKM, PKMYT1, PKN1, PKN2, PLA2G4A, PLA2G6, PLA2G7, PLAAT3, PLAT, PLAU, PLAUR,
PLCB1, PLCB2, PLCG1, PLCG2, PLD1, PLD2, PLD3, PLEC, PLEK, PLEKHO1, PLK1, PLK2, PLK3, PLK4, PLK5, PLN, PLP1, PLPP5, PLSCR1, PLXNB1, PMAIP1, PML, PMVK, PNKD, PNKP,
PNPLA2, POGLUT1, POGZ, POLB, POLD3, POLDIP3, POLH, POLR2A, POSTN, POU2F1, POU2F3, POU5F1, PPARA, PPARG, PPARGC1A, PPARGC1B, PPIA, PPL, PPM1A, PPM1B, PPM1D, PPM1E, PPM1F, PPM1G, PPP1CA,
PPP1R10, PPP1R12A, PPP1R12B, PPP1R14A, PPP1R15A, PPP1R2, PPP1R7, PPP2CA, PPP2R1A, PPP2R5D, PPP3CB, PPP3R2, PPP5C, PPP6C, PPP6R1, PRC1, PRDM2, PRDX3, PRDX6, PREX1, PREX2, PRG2, PRIMA1, PRKAA1, PRKAA2,
PRKAB1, PRKAB2, PRKACA, PRKACB, PRKACG, PRKAG1, PRKAG2, PRKAG3, PRKAR1A, PRKAR1B, PRKAR2A, PRKAR2B, PRKCA, PRKCB, PRKCD, PRKCE, PRKCG, PRKCH, PRKCI, PRKCQ, PRKCSH, PRKCZ, PRKD1, PRKD2, PRKD3,
PRKDC, PRKG1, PRKG2, PRKN, PRKRA, PRKX, PRL, PRLR, PRMT5, PRNP, PROC, PROCR, PROK1, PROM1, PROS1, PRP4K, PRPF31, PRPF4, PRPF6, PRSS1, PRTN3, PSEN1, PSIP1, PSKH2, PSMC5,
PSMD10, PSMD11, PTAFR, PTBP1, PTEN, PTGDR, PTGER2, PTGER3, PTGER4, PTGS2, PTH, PTHLH, PTK2, PTK2B, PTK6, PTK7, PTMA, PTN, PTPA, PTPN1, PTPN11, PTPN12, PTPN13, PTPN14, PTPN2,
PTPN3, PTPN6, PTPN7, PTPRC, PTPRE, PTPRF, PTPRM, PTPRT, PTPRZ1, PTRH2, PTTG1, PVR, PXK, PXN, RAB21, RAB2A, RAB9A, RAC1, RAC2, RACK1, RAD17, RAD18, RAD50, RAD51, RAD51C,
RAD9A, RAF1, RALA, RALBP1, RALGDS, RAN, RANBP9, RAP1A, RAP1GAP, RAPGEF2, RAPGEF3, RARA, RARRES1, RASA1, RASD1, RASGRF1, RASSF1, RASSF5, RB1, RB1CC1, RBBP8, RBCK1, RBM17, RBP2, RBX1,
RCAN1, RDX, REG3A, RELA, RELB, RELN, REM1, RET, RETN, RFK, RGS1, RGS19, RGS2, RHEB, RHO, RHOA, RHOB, RHOC, RHOD, RHOU, RICTOR, RIGI, RILP, RIN1, RIOK1,
RIOK2, RIPK1, RIPK2, RIPK3, RIPK4, RIT1, RIT2, RNASEL, RND3, RNF213, RNF7, ROCK1, ROCK2, ROR1, ROR2, ROS1, RP9, RPLP2, RPS19, RPS3, RPS6, RPS6KA1, RPS6KA2, RPS6KA3, RPS6KA4,
RPS6KA5, RPS6KA6, RPS6KB1, RPS6KB2, RPTOR, RRM1, RRM2, RRM2B, RSAD2, RSKR, RSPH3, RSU1, RTKN, RTN4, RUFY1, RUNX1, RUNX2, RUNX3, RXRA, RYK, S100A1, S100A11, S100A4, S100A8, S100A9,
S100B, S1PR1, S1PR2, S1PR3, S1PR5, SAA1, SALL4, SAMHD1, SASS6, SATB1, SBK2, SCAPER, SCARB1, SCN5A, SCN8A, SCNN1A, SCNN1B, SCNN1D, SCNN1G, SCT, SCYL2, SDC1, SDC2, SDCBP, SDHAF2,
SEC31A, SELE, SELENOH, SELENOW, SELL, SELPLG, SEMA4D, SERPINE1, SERTAD1, SESN2, SET, SFN, SFPQ, SFRP5, SGK1, SGK2, SGK3, SGO1, SGPP1, SH2B1, SH2D1A, SH2D1B, SH2D2A, SH3BP5, SH3KBP1,
SHBG, SHC1, SHC3, SHH, SIAH2, SIGLEC9, SIK1, SIK2, SIK3, SIKE1, SIRPA, SIRPB2, SIRT1, SIRT2, SIRT3, SIRT6, SKAP2, SKP2, SLC10A1, SLC12A1, SLC12A2, SLC12A3, SLC12A6, SLC15A1, SLC16A1,
SLC1A3, SLC22A1, SLC22A11, SLC22A6, SLC25A4, SLC26A9, SLC29A1, SLC29A2, SLC2A3, SLC2A4, SLC2A5, SLC30A8, SLC38A3, SLC39A7, SLC39A8, SLC3A2, SLC4A1, SLC5A1, SLC6A12, SLC6A3, SLC6A4, SLC6A6, SLC7A1, SLC9A1, SLC9A2,
SLCO1A2, SLCO1B1, SLCO2B1, SLK, SLX4, SMAD1, SMAD2, SMAD3, SMAD4, SMAD5, SMAD7, SMAD9, SMARCA2, SMARCB1, SMG1, SMG8, SMURF2, SMYD3, SNAI1, SNAI2, SNAP23, SNAR-E, SNCA, SNCAIP, SNCB,
SNRPE, SNX27, SOCS1, SOCS3, SOD1, SOD2, SOS1, SOX2, SOX4, SP1, SP3, SPAG8, SPAG9, SPARC, SPDYC, SPHK1, SPHK2, SPHKAP, SPI1, SPIB, SPIN1, SPIRE1, SPP1, SPRED1, SPRED2,
SPRED3, SPRY1, SPRY2, SPRY4, SPTLC1, SQSTM1, SRC, SRCIN1, SRD5A1, SRF, SRI, SRPK1, SRSF1, SRSF2, SRSF7, SSH1, SST, SSTR2, SSTR5, SSU72, ST13, ST3GAL5, ST6GAL1, STAM, STAM2,
STAR, STAT1, STAT3, STAT5A, STAT5B, STAT6, STEAP4, STIM1, STING1, STK10, STK11, STK17B, STK24, STK25, STK26, STK3, STK33, STK35, STK38, STK38L, STK39, STK4, STK40, STKLD1, STMN1,
STMN2, STMN3, STRADA, STRAP, STUB1, STXBP1, STXBP3, STYK1, SUB1, SUGT1, SUMO2, SUPT5H, SYK, SYN3, SYNPO2, TAB1, TAB3, TAC1, TACC1, TACC3, TACR1, TACSTD2, TAF6L, TAF7, TAF9,
TANK, TAOK1, TAOK2, TARDBP, TBC1D4, TBK1, TBP, TBX21, TBXA2R, TCF3, TCF7L2, TCL1A, TEC, TEK, TELO2, TERC, TERF1, TERF2, TERF2IP, TERT, TEX14, TFF1, TFF2, TFR2, TFRC,
TGFA, TGFB1, TGFB2, TGFBR1, TGFBR2, TGM2, THBD, THBS1, THPO, TIAM1, TICAM1, TIE1, TIMELESS, TIMP1, TIMP2, TIRAP, TJP1, TK1, TK2, TKFC, TLK1, TLN1, TLR2, TLR3, TLR4,
TLR5, TLR7, TLR9, TMED10, TMEFF1, TNC, TNF, TNFAIP3, TNFRSF10A, TNFRSF10B, TNFRSF11A, TNFRSF11B, TNFRSF14, TNFRSF1A, TNFRSF1B, TNFRSF4, TNFRSF6B, TNFRSF8, TNFSF10, TNFSF11, TNFSF12, TNFSF13, TNFSF13B, TNFSF9, TNIP1,
TNIP2, TNK1, TNK2, TNNC1, TNNI1, TNNI3, TNNI3K, TNNT1, TNNT2, TNS2, TOP2A, TOP2B, TOPBP1, TOPORS, TP53, TP53BP1, TP53BP2, TP53RK, TP63, TP73, TPM1, TPST1, TPT1, TPX2, TRA,
TRAF1, TRAF2, TRAF3IP3, TRAF4, TRAF6, TRAK1, TRAP1, TRAPPC11, TREM1, TREX1, TRIB1, TRIB3, TRIM13, TRIM28, TRIM29, TRIM40, TRIM45, TRIOBP, TRO, TRPC1, TRPC3, TRPC5, TRPC6, TRPM2, TRPM6,
TRPM7, TRPM8, TRPV1, TRPV5, TSC1, TSC2, TSPY1, TSSK1A, TSSK2, TSSK3, TTBK1, TTC7A, TTK, TTN, TUBB, TUBB4A, TUBB6, TUBG1, TWIST1, TXN, TYK2, TYMP, TYMS, TYRO3, TYRP1,
UBASH3A, UBASH3B, UBC, UBE2D3, UBE2R2, UBE2S, UCHL1, UCP3, UGT1A10, UGT1A7, UHMK1, ULBP2, ULK1, ULK3, ULK4, UNC119, UPF2, USF1, USF2, USP19, USP4, USP6, USP7, USP9X, UTS2,
UXT, VASP, VAV1, VAV2, VCAM1, VCL, VDAC2, VDR, VEGFA, VEGFB, VEGFC, VHL, VIM, VLDLR, VN1R17P, VPS4B, VRK1, VRK2, VTN, VWF, WAS, WASL, WDFY2, WEE1, WFDC2,
WNK1, WNK2, WNK3, WNK4, WNT3A, WNT5A, WNT5B, WWC1, WWOX, WWTR1, XAF1, XCR1, XIAP, XIST, XPO1, XRCC4, XRCC5, XRCC6, YBX1, YES1, YLPM1, YWHAB, YWHAE, YWHAG, YWHAQ,
YWHAZ, YY1, ZAP70, ZBP1, ZBTB16, ZC3HC1, ZDHHC17, ZEB1, ZFP36, ZFP91, ZG16B, ZIC2, ZMAT3, ZMYM2, ZNF239, ZNF395, ZNF606, ZNF649, ZP3, ZP4, ZW10
